# Leukemia_Chapiro06_156genes

Organism: Homo sapiens
Source: GeneSigDB
Tissue: Leukemia
Study organism: Human
Platform: affy_U133A
Source paper: PMID 16857994, TableS11

Table S1. List of genes used in the analysis of microarray data with indication of the U133A probe set number and gene class

Genes (96):
- ABL1 (ABL proto-oncogene 1, non-receptor tyrosine kinase)
- ACTN1 (actinin alpha 1)
- AE000659.2
- AE000659.4
- AE000659.5
- AE000660.5
- AE000661.11
- AGRN (agrin)
- ANKFY1 (ankyrin repeat and FYVE domain containing 1)
- ANXA8 (annexin A8)
- ARFGEF1 (ARF guanine nucleotide exchange factor 1)
- AZU1 (azurocidin 1)
- BLNK (B cell linker)
- CALR (calreticulin)
- CCL3L1 (C-C motif chemokine ligand 3 like 1)
- CCNA1 (cyclin A1)
- CD19 (CD19 molecule)
- CD2 (CD2 molecule)
- CD247 (CD247 molecule)
- CD34 (CD34 molecule)
- CD3E (CD3 epsilon subunit of T-cell receptor complex)
- CD3G (CD3 gamma subunit of T-cell receptor complex)
- CD4 (CD4 molecule)
- CD5 (CD5 molecule)
- CD7 (CD7 molecule)
- CD79A (CD79a molecule)
- CD8A (CD8 subunit alpha)
- CD8B (CD8 subunit beta)
- CHST15 (carbohydrate sulfotransferase 15)
- CPA3 (carboxypeptidase A3)
- CRELD2 (CRELD disulfide isomerase 2)
- CST7 (cystatin F)
- CTSG (cathepsin G)
- CTSW (cathepsin W)
- DENND10 (DENN domain containing 10)
- ELANE (elastase, neutrophil expressed)
- ETS1 (ETS proto-oncogene 1, transcription factor)
- FGF13 (fibroblast growth factor 13)
- FLT3 (fms related receptor tyrosine kinase 3)
- FNDC3B (fibronectin type III domain containing 3B)
- GABRE (gamma-aminobutyric acid type A receptor subunit epsilon)
- GATA3 (GATA binding protein 3)
- GUSB (glucuronidase beta)
- HES1 (hes family bHLH transcription factor 1)
- HGF (hepatocyte growth factor)
- HOXB2 (homeobox B2)
- HSP90B1 (heat shock protein 90 beta family member 1)
- HYOU1 (hypoxia up-regulated 1)
- ID3 (inhibitor of DNA binding 3)
- IGFBP2 (insulin like growth factor binding protein 2)
- IKZF1 (IKAROS family zinc finger 1)
- IL7R (interleukin 7 receptor)
- KIT (KIT proto-oncogene, receptor tyrosine kinase)
- LEF1 (lymphoid enhancer binding factor 1)
- LPO (lactoperoxidase)
- LYZ (lysozyme)
- MANF (mesencephalic astrocyte derived neurotrophic factor)
- MEG3 (maternally expressed 3)
- MLLT3 (MLLT3 super elongation complex subunit)
- MME (membrane metalloendopeptidase)
- MPO (myeloperoxidase)
- MS4A3 (membrane spanning 4-domains A3)
- MST1 (macrophage stimulating 1)
- MXRA7 (matrix remodeling associated 7)
- MYB (MYB proto-oncogene, transcription factor)
- NCAM1 (neural cell adhesion molecule 1)
- NDST2 (N-deacetylase and N-sulfotransferase 2)
- NKG7 (natural killer cell granule protein 7)
- NOTCH1 (notch receptor 1)
- NUCB2 (nucleobindin 2)
- P4HB (prolyl 4-hydroxylase subunit beta)
- PAX5 (paired box 5)
- PCBP3 (poly(rC) binding protein 3)
- PDIA3 (protein disulfide isomerase family A member 3)
- PPIB (peptidylprolyl isomerase B)
- PRODH (proline dehydrogenase 1)
- PRR14 (proline rich 14)
- PRTN3 (proteinase 3)
- PTCRA (pre T cell antigen receptor alpha)
- PTPRC (protein tyrosine phosphatase receptor type C)
- RAB5B (RAB5B, member RAS oncogene family)
- RAG1 (recombination activating 1)
- SERPING1 (serpin family G member 1)
- SIX3 (SIX homeobox 3)
- SMARCA4 (SWI/SNF related BAF chromatin remodeling complex subunit ATPase 4)
- SMC5 (structural maintenance of chromosomes 5)
- STAB1 (stabilin 1)
- TAL1 (TAL bHLH transcription factor 1, erythroid differentiation factor)
- TCF3 (transcription factor 3)
- TMEM87A (transmembrane protein 87A)
- TMEM94 (transmembrane protein 94)
- TRBC2 (T cell receptor beta constant 2)
- TRBV21-1 (T cell receptor beta variable 21-1 (pseudogene))
- TRGC2 (T cell receptor gamma constant 2)
- TRGV3 (T cell receptor gamma variable 3)
- TYROBP (transmembrane immune signaling adaptor TYROBP)
